Organism: Homo sapiens
Source: ChEA3 tissue library, cervix
Content: genes co-expressed with the factor in samples of this tissue

Co-expressed genes (300):
RP11-834C11.7, ZNF629, PLN, AC006116.20, APOA1, THBS3, NBPF12, PARG, ZNF462, WDR70, GPR162, NBPF1, ZC3H10, THTPA, HNRNPCP7, HCG9P5, MLYCD, KDM4A, TRIM17, AGAP5, AC068279.3, RP11-271K11.5, POLR1HASP, RP11-384K6.6, LINC00680,
HLA-J, SNX18P3, CCDC150P1, NPPA, RPL23AP1, SMAD1, RP11-43F13.1, ZBTB45P1, ULK4P1, PLGLB1, ZBTB32, CCDC183, EIF4ENIF1, HEATR4, GSTM2, AC240274.1, FAM86DP, BPIFB9P, SETMAR, BEAN1, RP11-274B21.2, HNRNPA1P14, NBPF3, FAM231D, HSPA12A,
CYP4A11, PTPRQ, ULK4P2, ST13P10, BMS1P2, RP11-157L3.6, RP11-458D21.5, SPDYE1, TLN2, BMS1P4, SCG3, SPDYE6, CSNK1G1, AMZ1, LRRC37A17P, RP11-477J21.2, LRRC37BP1, FBXL22, RP4-631H13.6, STRIP1, ZNF337, YPEL4, RP11-353N4.5, RPL23AP52, GUSBP1,
UPP2, GFOD3P, DCTN5, IGSF5, MAPK8IP1, PDPR, ERMAP, ENPP7P4, HNRNPA1P76, RHOBTB2, TMEM260, ENO4, PDPK1, LMLN, CCL27, RP11-1277A3.2, RP5-1173I20.1, CTC-459F4.6, PCBP3, RAB40A, RP11-83J16.3, MYOT, FBXW8, ZNF518A, FAM86HP,
RP11-55J15.2, GOLGA7B, PARGP1, SEPTIN3, RP5-1021I20.4, CHRNB2, BRD3OS, RP11-50E11.2, NUTM2B, GRIP2, SUGT1P3, PDXDC1, HNRNPA1P68, TAF1, RP11-98J23.2, ANKRD20A5P, TAOK1, ZNF101P2, GASK1A, RP11-346J10.2, BMS1P1, SPECC1L, VSTM2B, ZDHHC4, RARB,
NKAPP1, PRDM11, OVCH2, RP11-504P24.3, KDM8, AC092835.2, PTPRB, SPDYE2, TUNAR, MRPS6P2, RP11-572F4.1, FUT4, ARHGAP42, BP-21264C1.1, RP11-697N18.3, C1QTNF9, MT1P3, RPL23AP34, BMS1, RP11-495P10.10, NBPF11, AC007326.1, NUTM2D, RP11-77K12.5, VPS52,
INSL6, RP11-119D9.4, CDIPTOSP, CCDC148, ZNF322, FAR2P2, TIRAP, RP11-726G1.1, MYO1H, XX-CR54.1, DNMBP, NPM1P43, ACKR5, PIWIL4, YLPM1, INCA1, AMMECR1L, CASP8AP2, SDHAP1, RFX4, RP11-124L9.6, GUSBP2, NPNT, GOLGA2P11, FHL1,
MATN1, CPSF1P1, PDZK1P1, RP4-803A2.2, CSNK1A1P1, RP11-496H1.1, RP13-726E6.2, TPM1, AGAP4, PDPK2P, DNM1P51, FGF14, TTBK2, RP3-472M2.2, NKD1, NUTM2A, RP11-145E5.5, FAM86B1, OR7E38P, ANKRD18EP, PDZK1, PELI3, ARHGEF25, RCL1, CSPG4P11,
RP11-894J14.5, SLC5A8, EMG1, TUBA3D, RP11-574K11.31, ENDOU, C4orf50, ANKRD18A, RPSAP41, SEMA4G, GPAA1P2, RP11-1280N14.3, VIPR1, RP1-228P16.7, NFATC3, VASH1, TULP4, TRABD2B, CCPG1, OFD1P6Y, FAM135B, NBEA, MUC12, AKAP17BP, TK2,
FBXL13, H2BP2, XKR5, RP11-23J9.7, AKAP13, SLC7A4, BP-2171C21.2, POMT1, ERVK3-1, AC092573.2, GJA9, SLC35F4, BEND3P1, KIF28P, RP11-84A14.6, SMPDL3B, AC012501.3, FRMPD2, RPL7L1P1, KRTAP5-11, SLC5A1, NEURL4, GUSBP9, RP11-949J7.8, WEE2,
ADAM20, NEU4, ULK4P3, CCDC180, RTL1, SPDYE5, DUXAP9, IGFL4, LA16C-60H5.7, EEF1DP7, ARRB1, SLC47A1, CTB-16J4.1, RP11-170N16.2, LRRC37B, DHX57, BLID, SLC30A5, RP11-551L14.8, AGAP9, RP11-100G15.12, NLK, RNF103, RBBP4P2, RP11-815J4.6,
PCBP2P1, CLEC19A, PFN1P10, RP11-686G8.1, CTD-2104P17.1, SMURF2P1, KLHL42, ZNF23, FAM86C1P, MRPS31P4, LINC03124, RP1-283E3.4, OR51A10P, ENPP7P10, KCNIP4, R3HDML, LGR5, SERGEF, TAS2R12P, AF011889.5, OR2C3, ZFP41, UBE2L2, MBLAC1, RP11-166N6.3

Transcription factor: ZKSCAN2 (zinc finger with KRAB and SCAN domains 2)
